Compound: PICROTOXIN
Species: Homo sapiens
Database: Probes & Drugs

Targets (25):
- GABRA1 (gamma-aminobutyric acid type A receptor subunit alpha1): blocker, antagonist
- GABRA2 (gamma-aminobutyric acid type A receptor subunit alpha2): blocker
- GABRA3 (gamma-aminobutyric acid type A receptor subunit alpha3): blocker
- GABRA4 (gamma-aminobutyric acid type A receptor subunit alpha4): blocker
- GABRA5 (gamma-aminobutyric acid type A receptor subunit alpha5): blocker
- GABRA6 (gamma-aminobutyric acid type A receptor subunit alpha6): blocker
- GABRB1 (gamma-aminobutyric acid type A receptor subunit beta1): blocker
- GABRB2 (gamma-aminobutyric acid type A receptor subunit beta2): blocker
- GABRB3 (gamma-aminobutyric acid type A receptor subunit beta3): blocker
- GABRD (gamma-aminobutyric acid type A receptor subunit delta): blocker
- GABRE (gamma-aminobutyric acid type A receptor subunit epsilon): blocker
- GABRG1 (gamma-aminobutyric acid type A receptor subunit gamma1): blocker
- GABRG2 (gamma-aminobutyric acid type A receptor subunit gamma2): blocker
- GABRG3 (gamma-aminobutyric acid type A receptor subunit gamma3): blocker
- GABRP (gamma-aminobutyric acid type A receptor subunit pi): blocker
- GABRQ (gamma-aminobutyric acid type A receptor subunit theta): blocker
- GABRR1 (gamma-aminobutyric acid type A receptor subunit rho1): blocker, antagonist
- GABRR2 (gamma-aminobutyric acid type A receptor subunit rho2): blocker
- GABRR3 (gamma-aminobutyric acid type A receptor subunit rho3): blocker
- GLRA1 (glycine receptor alpha 1): blocker, antagonist
- GLRA2 (glycine receptor alpha 2): blocker, antagonist
- GLRA3 (glycine receptor alpha 3): blocker, antagonist
- GLRB (glycine receptor beta): blocker
- HTR3A (5-hydroxytryptamine receptor 3A): blocker; biochemical pActivity 4.45
- HTR3B (5-hydroxytryptamine receptor 3B): blocker
